PD231323
Homo sapiens, Probes & Drugs

Targets (6):
- ALDH1A1 (aldehyde dehydrogenase 1 family member A1): biochemical pActivity 4.4
- HSD17B10 (hydroxysteroid 17-beta dehydrogenase 10): biochemical pActivity 5.5
- L3MBTL1 (L3MBTL histone methyl-lysine binding protein 1): biochemical pActivity 4.4
- LMNA (lamin A/C): biochemical pActivity 4.45
- POLB (DNA polymerase beta): biochemical pActivity 4.4
- RORC (RAR related orphan receptor C): biochemical pActivity 6.0
